Organism: Caenorhabditis elegans
Source: Alliance of Genome Resources curated wild-type expression
Further genes annotated only to more specific terms: 509

Genes expressed here (2):
- ceh-43 (Homeobox domain-containing protein;Homeobox protein ceh-43): (Nematoda Life Stage, in situ reporter) PMID:23788625
- pmk-2 (Mitogen-activated protein kinase pmk-2;mitogen-activated protein kinase): (Nematoda Life Stage, in situ reporter) PMID:25671546

Structure: body ganglion
ganglion in the trunk of the body.
Identifier: WBbt:0005332
Parent terms: is a ganglion
Child terms with annotated genes: preanal ganglion (265); posterior lateral ganglion (224); retrovesicular ganglion (208)
